ADINAZOLAM
Homo sapiens, Harmonizome dataset DGIdb Drug Targets 2026

A triazolo[4,3-a][1,4]benzodiazepine having a dimethylaminomethyl group at the 1-position, a phenyl group at the 6-position and a chloro substituent at the 8-position. (Chemical Entities of Biological Interest Ontology, CHEBI_251412)

Link: https://dgidb.org/results?searchType=drug&searchTerms=ADINAZOLAM
Set type: drug
Association: protein-drug associations by data aggregation and curation
Measurement: association by data aggregation

Genes (17):
GABRR2, GABRR3, GABRR1, TSPO, GABRG1, GABRE, GABRD, GABRB3, GABRB1, GABRG2, GABRP, GABRB2, GABRG3, GABRA3, GABRA5, GABRA2, GABRA1
